progressive scapulohumeroperoneal distal myopathy
Homo sapiens, GenCC gene-disease validity submissions

Identifier: MONDO:0014800

Genes (1):
- ACTA1 (actin alpha 1, skeletal muscle): supportive (autosomal dominant, Orphanet) PMID:25938801
